Organism: Mus musculus
Source: Gene Ontology annotations
Aspect: biological process
Evidence codes: IBA biological aspect of ancestor; IDA direct assay; IEA electronic annotation; IMP mutant phenotype; ISO sequence orthology; ISS sequence or structural similarity

Genes annotated directly (7):
- Mterf3: involved in, IBA
- Thap11 (THAP domain containing 11): acts upstream of or within, IMP PMID:26876175
- Mtres1: involved in, ISS; IBA; IEA; ISO
- Kat8 (K(lysine) acetyltransferase 8): involved in, IDA PMID:27768893; IEA; ISO
- Kansl1 (KAT8 regulatory NSL complex subunit 1): involved in, ISS; ISO
- Mettl4 (methyltransferase 4, N6-adenosine): involved in, ISS; ISO
- Kansl3 (KAT8 regulatory NSL complex subunit 3): involved in, ISS; IEA; ISO

Further genes annotated to more specific terms (3):
Prkaa1 Sirt3 Tefm

GO term: regulation of mitochondrial transcription
Any process that modulates the frequency, rate or extent of transcription occurring in the mitochondrion.
Identifier: GO:1903108
Synonyms: regulation of transcription from mitochondrial promoter
Parent terms: is a regulation of DNA-templated transcription; is a regulation of mitochondrial gene expression
Regulates: regulates mitochondrial transcription
Child terms with annotated genes: positive regulation of mitochondrial transcription (3)
